Organism: Mus musculus
Source: MSigDB 2026.2.Mm, Mammalian Phenotype Ontology

Members (75):
Atp6v0d2 Rab33b Gt(ROSA)26Sor Bbln Ncoa1 Il20ra Bmal1 Clcn7 Alpl Lrrk1 Fosl2 Syk Wwox Spon1 Lrp5 Snx10 Ctsk Cd47 Cyp19a1 Csf1r Ciita Cnmd Cebpb Ccdc154 Src
Kl Thra Spp1 Ifngr1 Usp1 Rin3 Lif Farp2 Tcirg1 Stat1 Cldn18 Mtnr1a Nos2 Iapp Traf6 Gab2 Sfrp4 Tyrobp Ager Csf1 Dpp3 Tob2 Gpr65 Tmem64 Plekhm1
Inpp4b Col1a1 Ibsp Pls3 Tnfsf11 Phex Fndc5 Tmem178 Adrb2 Gsk3b Cd68 Notch2 Nlrp3 Cnot3 Slc24a3 Siglec15 Il1r1 Gnptab Scube3 Ppard Jak1 Ostm1 Esrra Hivep3 Pmepa1

Gene set: MP_ABNORMAL_BONE_RESORPTION
anomaly in the process of degrading the organic and inorganic phases of bone by absorption, usually by the abnormal function or by absence of osteoclasts
Exact source: MP:0004945
